Set: casp7
Organism: Homo sapiens
Source: Harmonizome dataset GeneRIF Biological Term Annotations
Set type: biological term
Association: gene-biological term associations from literature-supported statements describing functions of genes
Measurement: association by literature curation
caspase 7, apoptosis-related cysteine peptidase. This gene encodes a member of the cysteine-aspartic acid protease (caspase) family. Sequential activation of caspases plays a central role in the execution-phase of cell apoptosis. Caspases exist as inactive proenzymes which undergo proteolytic processing at conserved aspartic residues to produce two subunits, large and small, that dimerize to form the active enzyme. The precursor of the encoded protein is cleaved by caspase 3 and 10, is activated upon cell death stimuli and induces apoptosis. Alternatively spliced transcript variants encoding multiple isoforms have been observed for this gene. [provided by RefSeq, May 2012] (NCBI Entrez Gene Database, 840)

Genes (6):
CASP7, MIR106B, CASP8, CASP3, RIPK1, XIAP
